Set: BL8515 (CKAP2)
Species: Homo sapiens
Database: Harmonizome dataset NURSA Protein Complexes
Set type: protein complex
Association: protein-protein complex associations by identification of protein in complex recovered using IP-MS
Measurement: protein complex by immuno-precipitation followed by mass spectrometry

Genes (173):
MRE11, LOXHD1, UBA2, ACTL6A, KIF21A, PFKM, RAVER1, CHTF18, SNRNP200, DNAAF10, PRPF8, PSMD3, KIF4B, RPS8, TUBB2A, PSMD2, CCAR2, WDCP, SART1, PSMC5, PCBP1, SRCAP, POLDIP3, PCBP2, TOP2B,
RABGAP1, LAS1L, ZC3H11A, TUBB7P, EXOSC10, ALMS1, BAG2, EIF4A2, RPAP3, FN1, CAD, TUBB, HSPA1L, INO80, FIP1L1, LMNA, DDX21, TUBA3E, TUBA4A, EFTUD2, HELLS, LIG3, CDC5L, ABCF2, BTBD2,
NUMA1, C11orf68, CKAP2, ACTG1, RFC5, NFRKB, ABCF3, MSH2, TUBB6, SAR1A, ACTR5, DDX46, HNRNPF, RBM28, MRGBP, TRIM21, PSMD13, HNRNPU, TUBB4B, ABCF1, INO80C, GAPDH, MAD1L1, MKI67, NOP58,
PARP1, PSMD7, HNRNPR, HSPB1, CCT2, POLD1, RIF1, INO80E, ATRX, HSPA6, TTI1, SHANK3, USP39, PRPF19, HCFC1, MSH6, SLC25A13, PSMD4, TARDBP, TUBA1C, KIFC1, UPRT, NMNAT1, INTS1, PRR11,
SMC3, WRNIP1, HDAC1, EEF1A2, OCRL, RCN1, EP400, KIF2C, U2AF1, DDX17, FHL3, RBM15, PSMD1, HSP90AA1, NUMBL, MAP7, TELO2, HSP90AB1, NOPCHAP1, RAD50, VIRMA, YEATS4, RBMX, RPS3A, DSP,
NPM1, HSPA8, HSPA1B, KIF4A, RUVBL1, GCN1, ACTG2, MBTD1, XRCC6, TRRAP, DDX39A, SNRNP40, KPNA1, EXOSC6, UCHL5, HSPA2, TJP2, TRIM28, SMC1A, RFC4, DDX23, RPLP0, HLTF, FBF1, TOP1,
EIF4G1, PFKP, PRPF6, RUVBL2, HNRNPM, DHX15, LRTM2, RFC3, TOP2A, MATR3, RPS4Y1, PUF60, DMAP1, SF3A1, RFC2, HSPA5, CCT3, URI1, ACTR8, GTF2I, VPS72, RPS3, EEF1A1
